Organism: Homo sapiens
Source: DSigDB
Evidence: ChEMBL activity

Targets (1):
- CYP3A4 (cytochrome P450 family 3 subfamily A member 4): Potency 15848.9 nM

Compound: 2,4-Diisocyanato-1-methylbenzene
